Organism: Homo sapiens
Source: miEAA, GO Annotations mature

microRNAs (8):
hsa-let-7e-5p, hsa-let-7g-5p, hsa-miR-125a-5p, hsa-miR-141-3p, hsa-miR-146a-5p, hsa-miR-221-3p, hsa-miR-222-3p, hsa-miR-31-5p

microRNA set: negative regulation of leukocyte adhesion to vascular endothelial cell (GO:1904995)
